# Ossification of the posterior longitudinal ligament of the spine

Organism: Homo sapiens
Source: Enrichr library Rare Diseases AutoRIF ARCHS4 Predictions
Set type: genes associated with a disease
Resource: https://amp.pharm.mssm.edu/geneshot/

Genes (200):
APOH, CYBRD1, ADM, LAMB2, ORM2, TNS3, ZNF469, CFH, MEPE, PDCD1LG2, CTHRC1, F11, MBL2, SLC12A4, LRP1, ENG, KANK2, JCAD, FOSL2, ARHGEF11, F2, EMILIN1, OAF, SEC16B, SERPIND1,
ITIH2, PARVA, DAB2, OLFML2B, PDGFRB, FILIP1L, CCDC80, C4A, SPHK1, GSN, SH3PXD2A, STOM, PROS1, CD248, LRRC32, CYB5R3, SH3PXD2B, ANKH, ARHGAP31, IL1R1, HTRA1, C1R, TNFRSF1A, C1QC, PXDC1,
SPARC, PLOD1, TGOLN2, MYL9, TBC1D2B, LTBP2, TGFB1I1, FNDC3B, FAM114A1, SLC39A14, MVP, ATRN, ITGBL1, SLCO2B1, COL6A2, COPZ2, COL1A2, AMBP, EHD2, C1RL, SASH1, NUCB1, IGFBP4, ARHGEF10L, C8B,
ADAMTS2, CDH11, PROC, LOX, ITGB5, TMBIM1, IL13RA1, PLXDC2, COL6A3, MMP2, MRC2, CTSA, EFEMP2, FKBP9, GAS6, LMO7, TIMP2, PTPRM, EVC, SORBS3, MXRA5, AEBP1, C1S, COL16A1, SPSB1,
ANGPTL2, SERPINA1, LRP10, TRAM2, VASN, CFB, F5, TGFBR2, MGAT1, TSPAN4, PFKFB3, ZCCHC24, MRGPRF, FGA, DDR2, RRAS, TNS1, C8A, SLC39A13, RRBP1, CREB3L2, ASGR2, SSC5D, SERPINF2, C4B,
GNS, LAMA4, CALD1, TMEM127, CHAD, LAMP1, GASK1B, HNMT, COL5A1, C3, FN1, BGN, FGL1, MXRA8, ECM1, HGD, H6PD, EPAS1, MAT1A, MMP14, FMOD, ITIH3, A2M, FMO5, BMP1,
PRRX1, LTBP1, FBLN5, ANO6, FSTL1, NDST1, CTSK, SFRP4, TNS2, C2, FBN1, IBSP, SERPINF1, CKAP4, ISLR, ALB, CFI, PODN, CPB2, SNX9, ITPRIPL2, SERPING1, SAMD4A, HEG1, PLOD2,
SELENOP, COL12A1, NID1, FKBP10, IL6ST, NNMT, CCN2, ADGRA2, MYLK, TAGLN, LAMC1, FBLN2, PCOLCE, GAA, ABI3BP, DRAM1, LAMB1, OSMR, DMP1, RCN3, SNX33, AOX1, PMP22, PAH, FAM20C
